collagenolytic
Homo sapiens, Harmonizome dataset GeneRIF Biological Term Annotations

Set type: biological term
Association: gene-biological term associations from literature-supported statements describing functions of genes
Measurement: association by literature curation

Genes (10):
MMP1, MMP14, CTSK, MMP9, CTSG, MMP2, JUN, MMP11, RLN2, NFKB1
